reticulophagy
Candida parapsilosis CDC317, Gene Ontology annotations

The selective autohagy process in which parts of the endoplasmic reticulum are loaded into autophagosomes, delivered to the vacuole, and degraded in response to changing cellular conditions.

Identifier: GO:0061709
Synonyms: autophagy of the endoplasmic reticulum; autophagy of the ER; endoplasmic reticulum autophagy; ER autophagy; ER-phagy
Parent terms: is a macroautophagy
Aspect: biological process
Evidence codes: IEA electronic annotation

Genes annotated directly (2):
- CPAR2_106190 (uncharacterized protein): acts upstream of or within, IEA
- SNX4 (Snx4p): acts upstream of or within, IEA
